Organism: Homo sapiens
Source: miEAA, miRPathDB GO Biological process mature

microRNAs (24):
- hsa-miR-126-3p
- hsa-miR-132-3p
- hsa-miR-15b-5p
- hsa-miR-185-3p
- hsa-miR-195-5p
- hsa-miR-200c-3p
- hsa-miR-203a-3p
- hsa-miR-205-5p
- hsa-miR-224-5p
- hsa-miR-33b-5p
- hsa-miR-34a-5p
- hsa-miR-378a-3p
- hsa-miR-425-3p
- hsa-miR-4260
- hsa-miR-4300
- hsa-miR-450a-2-3p
- hsa-miR-487a-3p
- hsa-miR-550a-3p
- hsa-miR-5572
- hsa-miR-5591-5p
- hsa-miR-6726-5p
- hsa-miR-6785-3p
- hsa-miR-920
- hsa-miR-99b-3p

microRNA set: Fc receptor mediated stimulatory signaling pathway
